HMDB Metabolites of Enzymes
Organism: Homo sapiens
Source: Harmonizome
Biomolecular interactions between metabolites and proteins, such as processing enzymes, curated from literature

ENPP2 (LysoPE(22:1(13Z)/0:0))
AURKB (Hesperidin; A disaccharide derivative that consists of hesperetin substituted by a 6-O-(alpha-L-rhamnopyranosyl)-beta-D-glucopyranosyl moiety at position 7 via a glycosidic linkage. (Chemical Entities of Biological Interest Ontology, CHEBI_28775))
PTGFR, PTGIR (Dinoprost Tromethamine; An organic molecular entity that has formula C20H34O5.C4H11NO3. (Chemical Entities of Biological Interest Ontology, CHEBI_31502))
CYP2C19, CYP2C9, CYP2D6, CYP2E1, CYP3A4 (Sulfanilamide; A sulfonamide in which the sulfamoyl functional group is attached to aniline at the 4-position. (Chemical Entities of Biological Interest Ontology, CHEBI_45373))
CYP2C19, CYP3A4, CYP3A5, SCN5A (Oxcarbazepine; A dibenzoazepine derivative, having a carbamoyl group at the ring nitrogen, substituted with an oxo group at C-4 of the azepeine ring which is also hydrogenated at C-4 and C-5. It is a anticholinergic anticonvulsant and mood stabilizing drug, used primarily in the treatment of epilepsy. (Chemical Entities of Biological Interest Ontology, CHEBI_7824))
AWAT1, AWAT2, DGAT1, LRAT (Retinyl palmitate; A palmitate ester of retinol with undefined geometry about the C=C bonds. (Chemical Entities of Biological Interest Ontology, CHEBI_15040))
SQLE (Butenafine)
ADRB1, CYP2D6 (Atenolol; An ethanolamine compound having a (4-carbamoylmethylphenoxy)methyl group at the 1-position and an N-isopropyl substituent. (Chemical Entities of Biological Interest Ontology, CHEBI_2904))
PTGFR, SLCO2B1 (Latanoprost; A prostaglandin Falpha that is the isopropyl ester prodrug of latanoprost free acid. Used in the treatment of open-angle glaucoma and ocular hypertension. (Chemical Entities of Biological Interest Ontology, CHEBI_6384))
ENPP2 (LysoPE(0:0/16:1(9Z)))
DCK, POLA1, RRM1, SLC29A1 (Fludarabine)
AKR7A2, AKR7A3, AKR7L, CYP1A2 (Aflatoxin B1; An aflatoxin having a tetrahydrocyclopenta[c]furo[3',2':4,5]furo[2,3-h]chromene skeleton with oxygen functionality at positions 1, 4 and 11. (Chemical Entities of Biological Interest Ontology, CHEBI_2504))
CYP2C9 (Sulfadimethoxine)
ENPP2 (LysoPE(0:0/14:0))
GDA, HPRT1, PNP, XDH (Xanthine; A purine nucleobase found in humans and other organisms. (Chemical Entities of Biological Interest Ontology, CHEBI_15318))
ATP1A1, TF (Aluminum)
LRP2, SLC22A6 (Gentamicin)
FAHD1 (3-Fumarylpyruvate)
PSAT1, PSPH (DL-O-Phosphoserine)
HRH1 (Antazoline)
UAP1 (Glucosamine-1P)
CYP2C8, CYP2C9, CYP3A4, VKORC1 (Phenprocoumon)
BCHE, CHRNA10 (Trimethaphan)
CYP2B6, CYP2C19, CYP2C8, CYP2C9, CYP3A4, SCN5A (Fosphenytoin)
SLC18A2 (Deserpidine)
LPGAT1 (PG(18:1(11Z)/18:1(11Z)))
HTR1A, HTR2A, HTR2B, HTR2C, HTR7 (Methysergide)
ACHE, BCHE (Demecarium)
SPR (1-hydroxy-2-Oxopropyl tetrahydropterin)
NEU2 (Zanamivir)
